# PD228130

Organism: Homo sapiens
Source: Probes & Drugs

Targets (8):
- GAA (alpha glucosidase): biochemical pActivity 4.5
- MAPT (microtubule associated protein tau): biochemical pActivity 4.95
- ALDH1A1 (aldehyde dehydrogenase 1 family member A1): biochemical pActivity 5.95
- MEN1 (menin 1): biochemical pActivity 4.5
- KMT2A (lysine methyltransferase 2A): biochemical pActivity 4.5
- FFP: biochemical pActivity 5.55
- NPSR1 (neuropeptide S receptor 1): biochemical pActivity 4.9
- FBXO3 (F-box protein 3): biochemical pActivity 4.85
